Organism: Homo sapiens
Source: Harmonizome dataset ESCAPE Omics Signatures of Genes and Proteins for Stem Cells
Set type: PubMedID
Association: gene-PubMedID associations by PubMedID of publication reporting gene signature
Measurement: association by data aggregation

Positive association (970):
AP3B1, DAGLB, CALB2, KHNYN, PRDM9, SDHAF2, ESYT3, SPTBN1, ARHGDIA, FXYD5, ELL3, ACBD4, NR5A2, SMPD2, CLU, CACNB1, PRXL2B, ALDOC, PLCB3, SH3PXD2A, HLA-A, WDTC1, SLC67A2, TSC22D1, ZNF473,
ABCD3, RBBP9, PPM1M, PLEKHH1, TUB, MACROH2A1, PCOLCE2, SLC51A, PDE1B, STAC2, MSLNL, PDLIM5, CCDC106, OSR2, PERP, ZDHHC15, TDRP, TMEM50B, AIRE, MYORG, CPNE9, C8orf58, TGIF1, HSPB8, VASH1,
ARIH2, PLEKHF2, SH3RF2, CD9, NOCT, APOE, RXRA, ZP3, PPM1N, CPXM1, CRIP1, CLPS, GYS1, XRCC2, SLC39A11, RASA3, ETF1, MRPL51, ZC3HAV1L, IQCF5, CLOCK, PRR5, SLC6A6, SLCO4A1, CRTAC1,
RMND5B, OR8D4, OOEP, ZNF286A, NFKBIA, SLC8B1, TACC2, DIS3L2, INSIG2, SGPP1, EPHA4, PGM3, CKB, NTN3, WFDC2, PCYT1B, EHMT2, HOPX, EMC9, FRRS1, G6PC3, SAP30, NODAL, EPPK1, MAP7,
GNG13, LIMK2, AARD, IGSF21, CEACAM1, TPMT, CSAD, LNX2, PRAMEF8, MTF2, PLEC, MDH1, TMEM231, PRICKLE3, SLC38A8, SULT2B1, ACER2, PLEKHM1, BDH2, CAPN9, TGM1, STK36, LASP1, MYO5C, PLEKHF1,
TNFRSF21, ATOSB, HES1, ZMAT4, DEPTOR, PLOD1, ATP6V0E2, ZFP42, LAMA3, SLAMF9, FAHD2A, NR0B1, MAP6, AP4M1, HTRA1, ACADM, CMTM7, ZNF423, KRT17, OCIAD2, KANK2, LRP4, CSNK1E, DUSP9, NPTXR,
RAB11FIP5, MCM10, GRHPR, FRMD4A, CEACAM20, DMKN, AHNAK, PGGT1B, SOX15, ST6GALNAC4, GLRX, CABP4, PHLDA2, TMEM108, DSP, MRAS, RASIP1, MYH14, PLCD3, NAB2, CCND2, GNGT2, ZNF516, PKP3, PLEKHA4,
ADA, CTH, ANGPTL4, MFAP5, SLC28A1, VSIG2, MGMT, SNAP23, EVA1A, TOR4A, VANGL1, FETUB, NGFR, LAMC1, SHF, FRY, EXOC3L1, KLHDC9, COL26A1, DPAGT1, STMN1, SERTAD1, NFIB, TCEA3, SLC29A3,
CLCA4, BCL3, PRSS50, RPS6KA4, EFHD1, PARP9, IRGQ, CLCN2, CISH, DACT2, FZD5, AHDC1, BMP4, LRP2BP, UBXN2A, CNGB1, STMN2, NFATC2IP, WAS, ACP6, NHSL3, RAPGEF3, CBLN1, EGR4, FSCN1,
STRN3, PCSK6, ZNF471, GRTP1, ITGB7, SARS1, FERMT2, FBXO2, CIZ1, IER3, GAD1, CHRNA9, IQCE, PFKP, RSU1, KLF3, RNPEP, ARHGEF10L, KLHL10, DCBLD1, CLTB, ELOVL6, TPPP3, DPP4, TRAPPC6B,
TOB1, S100A11, WDR6, MARS2, FBXO45, NOD1, PRR13, MMP17, CNTNAP2, TESC, HSPB1, COBL, GPA33, EPHX1, KANK4, EBP, MYL11, DNAJC6, PPP1R9B, HK1, ZBTB8B, PKD2L1, FLNB, QPRT, ING3,
CSPG5, SLC7A4, SLC52A3, ZBTB24, PDE8A, CFAP100, PGC, LIMS2, ZIC3, SLC6A8, CD68, SCRN1, SRXN1, GSTA3, TRIM8, KLF4, CTSF, ELAVL3, SPRY4, AMPD3, IRAK2, EPB41L1, TMEM79, B4GALT1, RPL23,
FAM234B, APCDD1, PGAM2, SHISA2, TMEM125, LAPTM5, LDHC, ZCCHC18, HAP1, ERC2, IGIP, SOCS7, RIGI, REEP1, KLRG2, ASB8, SIGIRR, FXYD6, VSTM2L, NSDHL, SLC17A9, RBM20, ESRRB, TBC1D22A, LUZP1,
ESAM, VKORC1, DOCK6, ETV4, NEK3, NFATC4, TUBA3E, PPARGC1B, TIGAR, HAGHL, SULT6B1, SUN1, CAMK2B, DYSF, ZMIZ1, CFAP263, PLEKHB1, DKK3, PTPN13, PIM1, KLF2, NRROS, MNMIP1, RIC8B, FBXO27,
RANBP17, ZBTB7C, ABI3, RUSC2, ALOX12, PLEKHA2, RALBP1, GABARAPL2, RAB7A, EPAS1, H1-0, PTPN12, CYP11A1, GRM2, ZFP57, VWF, PHLDB1, RHOC, CACNA2D2, RLIG1, MINDY1, ABCB6, GNAI2, WDR45, CAPG,
TENM4, ANPEP, KLF8, SH2B3, MYO1B, CRY2, LITAF, DND1, BBS2, SNAP29, GGTA1P, SYNPO2L, C21orf91, TRIL, MSC, ROR2, SLC66A2, S100A10, BCAT1, MYC, PPP2R3C, SIAE, TGFBI, FCGR2B, THY1,
FAM110D, PGCKA1, AMZ1, GTF2A1, TEKT1, RAB26, NANOG, GORASP2, HAL, PRRG2, RHPN2, TUBB2B, MMD2, AGFG1, RMND5A, MYL7, NDRG1, CHD5, HSD17B11, MANBA, SH3D19, VGLL4, VILL, DUSP1, ADGRE5,
AOAH, APOD, AMIGO1, KLK6, INPP1, MGAT3, MICAL1, ADAP1, PPP1R15A, SMTNL2, UAP1L1, ADCY2, TRPS1, CDYL2, S100A6, CMTM3, CLIP4, LDHAL6B, RNF2, CDC42EP3, ANKRD34A, ANXA2, SYNGR2, SLC11A1, SH3GL2,
SESN1, FBXW8, GALNT10, PCGF2, RASGRP2, NECTIN1, SCO1, ILF3, UBE2DNL, GFPT2, ENDOD1, CPM, DNAJB12, ANKZF1, FGL1, GAS7, TCF20, ZNF595, IVD, IDH2, ACOT11, KIFC3, HCK, ALPK3, ARL3,
LMBR1, LGALS7, TXNIP, RNF8, PIWIL1, DCP2, CEP57L1, PGA5, RAB29, ETS2, RNF138, TCL1A, ZNF296, PCYOX1, IPPK, MAPT, TST, FBXO24, ABTB1, PXMP4, GCAT, THTPA, FOXP4, TET2, ZNF704,
EGR1, PRELID2, GJB3, LRCH1, SUSD4, TBX3, SLC18A1, NDRG2, GTSF1L, SPINK2, PLTP, TK1, MAPKBP1, SPRYD4, C8G, MBOAT2, CREB3L4, FYCO1, PEX11B, SLC2A8, PPP1R1A, KIRREL1, FCGRT, SYNGR1, P3H4,
WASF2, FBXO44, MARCHF2, LEFTY2, PRKAR2A, FGF10, TNFRSF25, SLC46A3, KCNH8, TRIML1, SFXN3, BRWD1, KAT6B, OPRL1, SLC18B1, CCT6B, MYOF, PNPLA3, RNF125, EID1, BHLHE40, TULP2, NIBAN1, CFAP20DC, AK7,
NAPSA, RNF13, MAD2L2, DTX1, ARHGAP9, TRAF3IP2, ORC1, PLAUR, TSPAN3, CCDC166, DNAJC21, ARAP3, GOLGA7, DLGAP3, EMP1, YIPF3, SEMA6C, RWDD2A, VTI1A, MFGE8, TRAF3, AURKC, LURAP1L, EPS8, CYTH4,
CRYAB, APOC4, RIN3, GPR83, LGALS9, CIRBP, RIPK3, SLC38A4, CD1D, EPOP, RENBP, GLB1, USP48, GPR160, MS4A6A, NAPEPLD, LYRM9, SLC12A8, SNX17, SRGN, OTUD7B, ZBTB32, RBFA, ARL5C, ANO9,
SOAT2, MTMR10, FAM78A, ABHD1, PCOLCE, TMSB10, ECH1, ALG9, PRAMEF12, UBALD2, RHOBTB1, INHBB, PORCN, SAPCD1, KIF21B, TAGLN2, MOCS1, RASGRP1, FBXO6, ACOT7, DPYSL3, SPARC, RARG, SIPA1L2, GLI2,
PRSS35, ASS1, ITPK1, ERCC4, CHEK1, ACP7, NRAS, FOXRED1, ITGB5, FNDC3B, SCARB2, CLCNKB, SMYD4, PRSS21, FAM117B, PIM3, SLC39A4, JAM2, PAX8, HSD17B14, ZBTB43, TMPRSS5, NPHP4, LTBP4, ELANE,
ANP32A, MYADM, CFAP91, CLMB, EIF2AK2, PVR, ACTR1B, RFX2, ACAA2, RAB38, H6PD, TMEM45B, GPX2, E2F2, STRA8, CABP1, FLRT3, SALL3, NAIF1, AK3, TBC1D24, FKBP6, PCDHGB2, IFITM3, TLE6,
NTN1, KCNJ12, MTCL3, RCN3, GATA6, DALRD3, SLC38A5, METTL27, SLC66A3, GRB7, VGLL3, EVX1, FDXR, KDM3A, OLIG1, REEP4, EEIG1, WDSUB1, KCMF1, RETSAT, CD55, LSM14B, ACSS1, MOV10, PPM1J,
WWTR1, ENO3, PSMG4, ZNF277, PWWP2B, GFOD1, CTDSP2, RABEPK, HIBADH, F2RL1, CDH4, IGFBP7, AQP3, MYL4, BMP8A, BAHCC1, CALHM5, H2BC12, CCDC88B, ALDH5A1, DPM1, AOC3, B3GALT4, APBB2, HIGD1A,
AGPAT1, DDAH1, DAZL, EHD1, ALDH3A1, NIBAN2, AP1M2, SLC44A4, DNAJB13, TMEM64, SMC3, AK1, ACCS, ERAS, RAP1GAP, MKRN2, KDM2B, AS3MT, LRRC61, SEC14L1, SPATS1, LRRC27, AP2M1, ZCCHC24, DNAJC12,
RIPK1, POLE4, TLE5, DSG2, PPP2R2C, YBX3, ADIPOQ, ADH5, CAMK1D, CCL25, KDELR3, HDHD5, MOB1A, STAT6, EPHA2, SLC4A5, GCNT2, ENOX1, SPON2, CABS1, PRDM16, RIOK2, HEBP1, EPB41L4A, HMG20A,
PPP1R18, BICC1, LHFPL6, ATP10D, SLC47A1, NOTCH4, B4GALNT4, FGF4, TFCP2L1, NQO1, CNNM2, CHMP4C, SLC2A3, UBE2Q2, TMEM40, SLC29A4, FAH, CLCNKA, PHLDA1, GAS6, MYO1F, KLF15, FIG4, CCHCR1, SLC2A1,
TMEM191C, TMEM45A, DENND2C, TOLLIP, RPAP2, SPSB1, SORL1, TSPAN32, TAMALIN, GNA14, ARVCF, ZFTRAF1, ADAMTS4, ANKRD33B, EBF1, AMN, DAD1, BAZ1A, ANXA1, GINS3, ACOT9, AGPAT2, CAVIN1, HBEGF, LMNA,
ZBTB7A, CYP2S1, KIF3C, GUCA1A, NOTUM, G3BP1, ATP1B1, SLC30A1, TGM2, PATL2, VAMP8, FSTL1, OAS1, ANKRD26, TRIM2, OSBPL2, TMEM181, F2R, ATP2A3, RHBG, API5, RIPPLY3, LGALS3, GM2A, PDGFA,
PLEK2, KHSRP, AXL, ROBO4, CAPN2, ALDH2, FRMD6, MCM6, ZNF536, MTERF2, NEDD4L, MTSS1, MAPKAPK3, BUD31, NT5C3B, PLXDC1, ITPKA, HEXB, ZSCAN5B, APOM, TJP3, NID1, SMIM14, SFRP1, RIPOR1,
LRRN2, STX8, PHF11, B3GALNT1, CELF4, MAVS, BNIPL, UPK3B, FBLN1, KLF5, CAPN5, POLR3GL, GADD45B, JUP, PAX1, RPP25, SCD, SLC37A4, SHMT2, ZBTB38, KCNAB3, PALM3, ASIC1, STARD8, ZNF394,
HMCES, FMN2, ACADS, MOK, AIFM2, ADAM15, KCTD1, FXYD4, C2CD2L, NIT1, NIPAL3, PLAC8, ATG10, PPM1L, SSBP4, RAB6B, PAK4, SLC25A12, TTC39B, STMN3, SLC31A2, MPP7, NIPSNAP1, NQO2, EOMES,
INTS10, TSKS, TMC6, ITGAL, CCND3, RREB1, LDB1, TADA3, VEGFA, NFIC, COX8C, TCTN3, TFB2M, SPATA6, RABAC1, GLUL, DMTN, TNFSF13, H2BC8, JAKMIP1, PLA1A, CRYZ, IRAG2, NPTX2, PLS1,
RTN1, SEMA4A, ARHGAP8, MYO18A, NAGK, EDN1, STOM, PLSCR1, TRIQK, CALCOCO2, MYO1G, CATSPERZ, ANXA3, SREK1IP1, RAB4A, MATN1, ATG14, ITGA9, TNS1, MEGF11

Negative association (576):
ACSL4 ACSL5 ACTA2 ACTN2 ACTR2 ADAR ADGRV1 ADK AFTPH AGGF1 AKAP11 ALKBH8 AMMECR1 AMOTL1 ANK2 ANKRD50 APOA2 AQR ARFGEF2 ARHGEF2 ARIH1 ASXL1 ASXL3 ATG16L2 ATP1A4
ATXN7 AUTS2 B3GALT1 BAG2 BCL11A BCL11B BCL2 BCL9 BDP1 BICD1 BLTP1 BMERB1 BMPR2 BRSK2 BST2 BTBD7 BUB3 C18orf54 C1GALT1 C5orf22 C5orf34 C5orf63 CA3 CACNA2D1 CALD1
CCN1 CCNG1 CCNL1 CD109 CD276 CD59 CDC73 CDK5R1 CDK7 CEBPB CECR2 CEMIP2 CEP20 CGN CGNL1 CHD7 CHD9 CHIC1 CHST1 CHST7 CIDEA CLDN5 CLN6 CMIP CNIH4
CNKSR3 CNN2 CNOT6 CNOT6L CNTF COMMD6 COP1 CORT CPEB1 CPSF6 CRABP2 CRCT1 CREM CSN3 CWF19L2 CXCL12 CYBRD1 CYP1B1 CYP3A7 DDHD2 DDX23 DGKD DGUOK DLL1 DLL3
DLST DNAJB6 DNAJB9 DNAJC10 DNMT3B DOCK5 DPF2 DPP8 DPPA3 DTL DTNA DUSP4 DUT E2F7 EDN2 EFL1 EIF4B EIF5A ELAVL2 ELK4 EML1 EMP3 EN1 EN2 ENPP2
ENPP3 EPB41 EPB41L5 EPHA1 EPHA8 EPS15 ETNK1 ETV2 EXOC6 FADS2 FARP1 FASTK FDPS FGD1 FGD4 FGF5 FGFBP1 FGFR2 FGR FMNL2 FOXD4 FOXK2 FREM2 FRMD4B FZD1
FZD6 FZD7 GABPB2 GADD45A GADD45G GALNT1 GAP43 GBX2 GCM2 GCNT1 GFPT1 GFRA1 GFRA3 GNAS GNB4 GPC3 GPR85 GPS1 GPSM1 GRB10 GRM6 GSPT2 GTF2I GUCY2GP HACD1
HAS2 HES6 HGS HIP1 HIPK1 HJURP HM13 HOMER3 HOOK3 HOXA1 HOXB13 HPS5 HS3ST3B1 HS6ST2 IDE IDH3A IGF2BP3 IGSF1 IGSF10 IL33 IL3RA INIP INSM1 INTU IQGAP1
IRF1 IRF2BP2 IRX5 ITPR1 JAG2 KATNBL1 KCNH1 KCNK1 KCTD15 KDM1B KHDC3L KHDC4 KHDRBS3 KIF13A KIF1C KIF21A KLF7 KLHL21 KLHL8 KRIT1 L3MBTL3 LAMP2 LARP1 LARP4 LBH
LEF1 LIFR LIMA1 LIX1 LMO4 LMO7 LPGAT1 LRIG3 LRP2 LRP8 LRRC15 LRRK2 LSM6 LTAP1 LUC7L2 MAML2 MAN2A1 MAPK12 MAPK8 MAPKAPK2 MARCHF5 MARCHF7 MARF1 MARK3 MAT2B
MATN2 MATR3 MDM4 MED28 MEG3 MEG8 METTL1 MFAP3L MIAT MICAL2 MICALL1 MID1IP1 MIER1 MIR17HG MIR615 MIS12 MIS18A MIX23 MMP25 MPG MRC2 MRPL15 MRPL3 MS4A10 MSH6
MSL2 MTCH1 MTDH MTX3 MYCBP MYL9 MYO5A NAV1 NCAPG NCKAP1 NDN NDUFAB1 NEUROD1 NFATC3 NFKBIZ NHSL1 NIN NIPA2 NIPSNAP2 NISCH NME5 NMT2 NOTCH3 NR6A1 NRK
NSD1 NSD2 NSMAF NSMF NUCKS1 NUDT11 NUDT15 NXN OBSL1 ODF2 OTUD4 OTX2 PARD6A PARP12 PBX1 PBX3 PCBD2 PCDH1 PCNP PCSK4 PCSK9 PCYOX1L PDE7A PDK4 PDPN
PDZRN3 PER1 PER2 PER3 PGAP1 PGRMC2 PHF12 PHF20L1 PHIP PIGM PIK3R1 PIK3R3 PIP4P2 PKN1 PKN2 PLA2G12A PLAA PLCD1 PLCG2 PLCXD1 PLET1 PLS3 PLXDC2 PLXNA2 PNLIP
POLE3 POLR3A PON2 POP1 POU3F1 PPIG PPM1H PPP1R16B PPP3CA PRICKLE1 PRKAR2B PRNP PROM1 PROX1 PRTG PSORS1C2 PTBP2 PTCH1 PTEN PTPN14 PTPN18 PTPN21 PTPRG PTPRS PUS3
PXDN RAB14 RAB22A RAB28 RAB33B RABL3 RAD51AP1 RAI1 RAI14 RALGPS2 RAMP3 RAP1GDS1 RAPGEF5 RASL11B RBM3 RDH10 RGMA RHOB RHOBTB3 RHOD RIC1 RIMS2 RNF121 RNF135 RNF170
RNMT ROCK1 ROR1 RPL5 RPS19 RPS6KL1 RRAGD RTL1 RYR2 SALL2 SATB1 SBK1 SBNO1 SCAF4 SCT SELENOP SEMA3F SEMA6A SEPTIN3 SERPINE2 SERPING1 SERPINH1 SERTAD4 SESN3 SESTD1
SETD3 SETD7 SFI1 SFMBT2 SFPQ SFTPD SGCB SH3GL3 SH3KBP1 SIRPA SKIL SLC15A2 SLC25A4 SLC27A2 SLC30A2 SLC39A9 SLC40A1 SLC43A1 SLC4A3 SLC4A7 SLC5A5 SLC6A9 SLC9A8 SLTM SMARCA1
SNHG7 SNHG8 SNORD123 SNORD22 SNURF SNX12 SOAT1 SOCS5 SORBS1 SOX11 SOX13 SOX21 SP8 SPAG9 SPATA45 SPIN1 SPRING1 SPSB4 SPTB SPTBN2 SPX SRF SRR SRRD SRRM2
SSB SSBP1 SSBP2 ST3GAL5 STAG2 STAR STC2 STIM1 STK11IP STK17B STX3 STXBP5 SULF1 SUSD2 SUV39H1 SV2A SVIP SVOP SYNGR3 SYT11 TAF13 TAF5 TAGLN3 TBC1D23 TBC1D9
TBX4 TEF TGFBR3 THBS2 THBS3 THUMPD2 TIA1 TM9SF4 TMEM47 TMEM54 TMEM80 TMEM98 TNFRSF19 TNFSF11 TNNT1 TOMM70 TOP2B TOX3 TPGS2 TRH TRIM36 TRIO TRO TSPAN2 TSPAN7
TSPOAP1 TSR3 TTC14 TTC19 TTN TUT4 TXNL1 TXNRD2 TYRO3 UACA UBALD1 UBE2B UBE2E1 UBE2E2 UBE2G1 UBE2J1 UNC45B UPP1 URB1 USP53 UTRN VAMP3 VAMP4 VEZF1 VWA2
VWA8 WDR36 WDR47 WNK3 WNT5A WT1 XPC XPO5 XPO6 XRN2 ZBTB18 ZBTB40 ZC3H12B ZDHHC2 ZFPM2 ZGRF1 ZIC2 ZNF184 ZNF266 ZNF346 ZNF654 ZNF692 ZNRF2 ZRANB2 ZSWIM6
ZYX

Gene set: mRNA_KLF4_18264089
Study: PMID:18264089
